Organism: Candida parapsilosis CDC317
Source: Gene Ontology annotations
Aspect: biological process
Evidence codes: IEA electronic annotation

Genes annotated directly (2):
- CPAR2_105030 (RNA methyltransferase): acts upstream of or within, IEA
- CGT1 (mRNA guanylyltransferase): acts upstream of or within, IEA

GO term: 7-methylguanosine RNA capping
The sequence of enzymatic reactions by which the RNA 5' cap structure, an inverted 7-methylguanosine linked via a 5'-5' triphosphate bridge (m7G(5')ppp(5')X) to the first transcribed residue, is added to a nascent transcript. Additional methylation can occur on the ribose sugars of the first and second nucleotides adjacent to the m7G nRNA cap. These methylations are often referred to as N6,2'-O-dimethyladenosine (m6,2A) and N6,2'-O-dimethylguanosine (m6,2G), respectively.
Identifier: GO:0009452
Synonyms: m(7)G RNA capping
Parent terms: is a RNA capping
